Organism: Mus musculus
Source: MSigDB 2026.2.Mm, GO biological process

Members (9):
Icam1, Ace2, Nectin2, Lrrc15, Gas6, Hsp90ab1, Zdhhc20, Tmprss2, Zdhhc9

Gene set: GOBP_VIRION_ATTACHMENT_TO_HOST_CELL
virion attachment to host cell
Exact source: GO:0019062
